# Breast_Ma02_200genes_grade

Organism: Homo sapiens
Source: GeneSigDB
Tissue: Breast
Study organism: Human
Platform: Custom cDNA Array
Source paper: PMID 12714683, Table51

Table 5. Top 200 genes correlating with breast cancer tumor grade. The list of genes correspond to those in the heatmap in Fig. 3. 

Genes (174):
AASS, AC013759.1, AC091736.5, ACADVL, ACOX1, ALOX12, AMT, ANLN, AQP4, ARL4C, ARMC1, ARPC1A, ARPC5L, ARSA, ATAD2, AURKA, B3GNT3, BABAM2, BCL2, BCL9, BIRC5, BUB1, CA5B, CBX7, CCDC24,
CCDC74A, CCNA2, CDC25B, CDCA3, CDCA8, CDH3, CDKN3, CDON, CENPA, CENPM, CEP55, CERS2, CHST10, CIAO1, CKS2, CLIC1, COQ4, CTHRC1, CTSL, DNALI1, DRD4, DYSF, EFEMP2, ELOC, ENDOD1,
ESPL1, EXOC3, FBLN2, FBXO45, FOXO4, FZD5, GABARAP, GNG7, GSTM2, HDAC7, HIF1AN, HJURP, HSD17B7, IDH2, IL2RA, ING4, INPPL1, IP6K2, ITGA6, ITM2C, JMJD7, JPT1, KARS1, KATNIP, KIAA0040,
KIF11, KIF5C, KPNA2, L3MBTL1, LAMB2, LETMD1, LMNB2, LRRC59, LRTOMT, LTBP3, MARCKS, MASP2, MCM6, MEAK7, MELK, MINDY1, MR1, NDC80, NDFIP2, NFATC4, NICN1, NME4, NOL11, NOSTRIN, NR1H3,
NUDCD1, NUDT21, NUSAP1, PBK, PDIA5, PGR, PHYHD1, PIEZO2, PLAGL1, PLK1, PNP, POLL, POR, PPIE, PRRT2, PRSS50, PSMA7, PSMB2, PSMB3, PSMD12, PTGR3, PTRH2, PYGO2, RACGAP1, RAD51,
RAG2, RGL2, RPL29, RRM2, RTN4, RUNX3, S100A10, SATB1, SCYL2, SF3A1, SFPQ, SKA2, SLC15A3, SLC27A1, SLC35B1, SLC75A1, SLC7A5, SMC1A, SNRNP200, SNX24, SPCS3, ST20, STK32B, SUSD3, SYAP1,
SZT2, TACC3, THUMPD1, TMEM219, TMEM70, TNFRSF10C, TNFSF13, TOP2A, TRAM1, TTC38, TTC39A, UBE2C, UBE2N, UBE2T, VPS51, WDR5, ZBTB4, ZMPSTE24, ZMYND10, ZNF135, ZNF20, ZNF281, ZNF358, ZNF37A
